establishment of protein localization to endoplasmic reticulum membrane
Bos taurus, Gene Ontology annotations

The directed movement of a protein to a specific location in the endoplasmic reticulum membrane.

Identifier: GO:0097051
Synonyms: establishment of protein localisation in endoplasmic reticulum membrane; establishment of protein localization in endoplasmic reticulum membrane
Parent terms: is a establishment of protein localization to endoplasmic reticulum; is a establishment of protein localization to membrane
Aspect: biological process
Evidence codes: IEA electronic annotation

Genes annotated directly (2):
- RAB3GAP1 (RAB3 GTPase activating protein catalytic subunit 1): involved in, IEA
- RAB3GAP2 (RAB3 GTPase activating non-catalytic protein subunit 2): involved in, IEA
